LINC02819
Homo sapiens, Enrichr library lncHUB lncRNA Co-Expression

Set type: genes whose expression correlates most with the named gene across public RNA-seq samples
Resource: https://amp.pharm.mssm.edu/lnchub/

Genes (100):
A1BG, A1CF, AADAC, ABCB4, ABCG5, ABCG8, ADH1A, ADH6, AGMO, AGXT, AKR1C4, ALB, AMBP, ANG, ANGPTL3, APCS, APOA2, APOB, APOC1, APOC2, APOC3, APOC4, APOC4-APOC2, APOH, APOM,
AQP9, ARG1, ASGR1, C4BPB, C8A, C8B, C8G, CCL16, CFHR1, CFHR2, CPB2, CPN2, CYP2D6, CYP8B1, F10, F11, F12, F13B, F2, F7, FMO3, GAMT, GBP7, GCKR, GLYCTK,
GOLT1A, HAO1, HCN3, HJV, HPR, HPX, IL27, INHBC, ITIH1, ITIH3, ITIH4, KNG1, MASP2, MAT1A, MLXIPL, MST1, MTTP, NAGS, NR1I3, OSGIN1, OTC, PAQR9, PCK2, PFKFB1, PIPOX,
PKLR, PLA2G12B, PLG, PON1, PROC, RBP4, RTP3, SARDH, SERPINA10, SERPINA4, SERPINC1, SERPIND1, SERPINF2, SLC22A25, SLC27A5, SLC2A2, SLC30A10, SLC38A3, SMLR1, TFR2, THPO, TTPA, UGT2B10, UGT2B4, UPB1
